Organism: Homo sapiens
Source: Harmonizome dataset GO Biological Process Annotations
Set type: biological process
Association: gene-biological process associations from curated gene annotations
Measurement: association by literature curation

Genes (12):
ARNT, BMP6, CYP17A1, GATA3, HIF1A, HPN, IGF1R, IGF2, KDM1A, PAX8, POR, WNT4

Gene list: positive regulation of hormone metabolic process
Any process that activates or increases the frequency, rate or extent of the chemical reactions and pathways involving any hormone. (Gene Ontology, GO_0032352)
Link: http://amigo.geneontology.org/amigo/term/GO:0032352
